Gene set: NCIH854
Species: Homo sapiens
Database: Harmonizome dataset CCLE Cell Line Gene Mutation Profiles
Description: cell line derived from lung (Cancer Cell Line Encyclopedia)
Set type: cell line
Association: gene-cell line associations by mutation of gene in cell line
Measurement: gene mutation by hybrid capture sequencing

Genes (105):
- VEGFC (vascular endothelial growth factor C)
- ILK (integrin linked kinase)
- TMEM123 (transmembrane protein 123)
- UBE3B (ubiquitin protein ligase E3B)
- DNAH8 (dynein axonemal heavy chain 8)
- KLK7 (kallikrein related peptidase 7)
- LRP1B (LDL receptor related protein 1B)
- CDK18 (cyclin dependent kinase 18)
- GUCY2C (guanylate cyclase 2C)
- ALPK2 (alpha kinase 2)
- TEC (tec protein tyrosine kinase)
- ZNF217 (zinc finger protein 217)
- AKAP6 (A-kinase anchoring protein 6)
- TLK1 (tousled like kinase 1)
- CDC7 (cell division cycle 7)
- RIF1 (replication timing regulatory factor 1)
- CDK1 (cyclin dependent kinase 1)
- EPHA5 (EPH receptor A5)
- IL21R (interleukin 21 receptor)
- IRF4 (interferon regulatory factor 4)
- TSHR (thyroid stimulating hormone receptor)
- CHD5 (chromodomain helicase DNA binding protein 5)
- FLI1 (Fli-1 proto-oncogene, ETS transcription factor)
- FGFR3 (fibroblast growth factor receptor 3)
- CEP43 (centrosomal protein 43)
- GRIA3 (glutamate ionotropic receptor AMPA type subunit 3)
- PKHD1 (PKHD1 ciliary IPT domain containing fibrocystin/polyductin)
- PKN2 (protein kinase N2)
- ADAM17 (ADAM metallopeptidase domain 17)
- EXT2 (exostosin glycosyltransferase 2)
- PXDN (peroxidasin)
- ITK (IL2 inducible T cell kinase)
- BCR (BCR activator of RhoGEF and GTPase)
- TNFRSF17 (TNF receptor superfamily member 17)
- CTBP2 (C-terminal binding protein 2)
- AKAP12 (A-kinase anchoring protein 12)
- EPHB6 (EPH receptor B6)
- ITPR2 (inositol 1,4,5-trisphosphate receptor type 2)
- CNTN5 (contactin 5)
- STK16 (serine/threonine kinase 16)
- PLCG2 (phospholipase C gamma 2)
- PCSK7 (proprotein convertase subtilisin/kexin type 7)
- NCOA3 (nuclear receptor coactivator 3)
- ITGB1 (integrin subunit beta 1)
- TBK1 (TANK binding kinase 1)
- ADAM28 (ADAM metallopeptidase domain 28)
- CACNB2 (calcium voltage-gated channel auxiliary subunit beta 2)
- SLC6A8 (solute carrier family 6 member 8)
- ATR (ATR checkpoint kinase)
- ASPH (aspartate beta-hydroxylase)
- TFRC (transferrin receptor)
- MAP4K4 (mitogen-activated protein kinase kinase kinase kinase 4)
- NR2F1 (nuclear receptor subfamily 2 group F member 1)
- RABEP1 (rabaptin, RAB GTPase binding effector protein 1)
- ETV1 (ETS variant transcription factor 1)
- PAX3 (paired box 3)
- PDGFRA (platelet derived growth factor receptor alpha)
- NPAT (nuclear protein, coactivator of histone transcription)
- NCAM1 (neural cell adhesion molecule 1)
- BCL2L1 (BCL2 like 1)
- MOK (MOK protein kinase)
- BRAF (B-Raf proto-oncogene, serine/threonine kinase)
- RPS6KL1 (ribosomal protein S6 kinase like 1)
- BIRC5 (baculoviral IAP repeat containing 5)
- BMP4 (bone morphogenetic protein 4)
- LHFPL6 (LHFPL tetraspan subfamily member 6)
- CLTCL1 (clathrin heavy chain like 1)
- MLKL (mixed lineage kinase domain like pseudokinase)
- HRAS (HRas proto-oncogene, GTPase)
- PRAME (PRAME nuclear receptor transcriptional regulator)
- MMP2 (matrix metallopeptidase 2)
- CNTN6 (contactin 6)
- SCARA5 (scavenger receptor class A member 5)
- CDK11B (cyclin dependent kinase 11B)
- MECOM (MDS1 and EVI1 complex locus)
- PIK3R4 (phosphoinositide-3-kinase regulatory subunit 4)
- BIRC6 (baculoviral IAP repeat containing 6)
- ZNF276 (zinc finger protein 276)
- TCF21 (transcription factor 21)
- BUB1 (BUB1 mitotic checkpoint serine/threonine kinase)
- ADAMTS20 (ADAM metallopeptidase with thrombospondin type 1 motif 20)
- PDE4DIP (phosphodiesterase 4D interacting protein)
- PSKH2 (protein serine kinase H2)
- RECQL4 (RecQ like helicase 4)
- CLPTM1 (CLPTM1 regulator of GABA type A receptor forward trafficking)
- MAP3K1 (mitogen-activated protein kinase kinase kinase 1)
- STK31 (serine/threonine kinase 31)
- FN1 (fibronectin 1)
- PCDH15 (protocadherin related 15)
- MAP3K14 (mitogen-activated protein kinase kinase kinase 14)
- EPHA6 (EPH receptor A6)
- PTK7 (protein tyrosine kinase 7 (inactive))
- NR1H2 (nuclear receptor subfamily 1 group H member 2)
- AFDN (afadin, adherens junction formation factor)
- CDK10 (cyclin dependent kinase 10)
- HIF1A (hypoxia inducible factor 1 subunit alpha)
- TP53 (tumor protein p53)
- MLLT10 (MLLT10 histone lysine methyltransferase DOT1L cofactor)
- EPHB1 (EPH receptor B1)
- EP300 (EP300 lysine acetyltransferase)
- TRIM33 (tripartite motif containing 33)
- MAF (MAF bZIP transcription factor)
- INHBA (inhibin subunit beta A)
- MAP3K9 (mitogen-activated protein kinase kinase kinase 9)
- TPO (thyroid peroxidase)
